Organism: Homo sapiens
Source: miEAA, miRPathDB GO Biological process mature

microRNAs (6):
hsa-let-7c-5p hsa-miR-138-5p hsa-miR-200c-3p hsa-miR-205-5p hsa-miR-224-5p hsa-miR-490-5p

microRNA set: positive regulation of amyloid precursor protein catabolic process
